carnitine metabolic process, CoA-linked
Rattus norvegicus, Gene Ontology annotations

The chemical reactions and pathways involving carnitine, where metabolism is linked to CoA.

Identifier: GO:0019254
Synonyms: carnitine metabolism, CoA-linked
Parent terms: is a carnitine metabolic process
Aspect: biological process
Evidence codes: IBA biological aspect of ancestor; IEA electronic annotation; ISO sequence orthology; ISS sequence or structural similarity

Genes annotated directly (3):
- Acadm (acyl-CoA dehydrogenase medium chain): involved in, ISO
- Crat (carnitine O-acetyltransferase): involved in, ISS; IBA; IEA; ISO
- Acadl (acyl-CoA dehydrogenase, long chain): involved in, IBA; ISO
